# ephrin receptor signaling pathway (GO:0048013)

Organism: Danio rerio
Source: FishEnrichr library GO Biological Process GeneRIF Predicted zscore
Set type: genes predicted for the term from their co-expression with genes already linked to it

Genes (84):
- ackr3b (atypical chemokine receptor 3b)
- ajuba (ajuba LIM protein)
- akt2 (AKT serine/threonine kinase 2)
- alcamb (activated leukocyte cell adhesion molecule b)
- amotl2a (angiomotin like 2a)
- arf1 (ARF GTPase 1)
- boc (BOC cell adhesion associated, oncogene regulated)
- cad (carbamoyl-phosphate synthetase 2, aspartate transcarbamylase, and dihydroorotase)
- cdh2 (cadherin 2, type 1, N-cadherin (neuronal))
- cdon (cell adhesion associated, oncogene regulated)
- cemip2 (cell migration inducing hyaluronidase 2)
- cers2b (ceramide synthase 2b)
- col18a1a (collagen type XVIII alpha 1 chain a)
- col2a1b (collagen, type II, alpha 1b)
- col4a5 (collagen type IV alpha 5 chain)
- col4a6 (collagen, type IV, alpha 6)
- creb3l2 (cAMP responsive element binding protein 3 like 2)
- dag1 (dystroglycan 1)
- dlc (deltaC)
- dld (deltaD)
- dlx3b (distal-less homeobox 3b)
- dusp6 (dual specificity phosphatase 6)
- epha4a (eph receptor A4a)
- ephb4a (eph receptor B4a)
- ephb4b (eph receptor B4b)
- ewsr1a (EWS RNA binding protein 1a)
- fbn3 (fibrillin 3)
- fgf3 (fibroblast growth factor 3)
- fgfr1a (fibroblast growth factor receptor 1a)
- fgfr2 (fibroblast growth factor receptor 2)
- foxc1a (forkhead box C1a)
- foxc1b (forkhead box C1b)
- frem1b (Fras1 related extracellular matrix 1b)
- frem3 (Fras1 related extracellular matrix 3)
- fzd2 (frizzled class receptor 2)
- fzd7a (frizzled class receptor 7a)
- gas6 (growth arrest specific 6)
- gli1 (GLI family zinc finger 1)
- gli2a (GLI family zinc finger 2a)
- gli2b (GLI family zinc finger 2b)
- gpc4 (glypican 4)
- greb1 (growth regulating estrogen receptor binding 1)
- hmcn2 (hemicentin 2)
- hoxd4a (homeobox D4a)
- igf2bp1 (insulin like growth factor 2 mRNA binding protein 1)
- inppl1a (inositol polyphosphate phosphatase like 1a)
- ism1 (isthmin 1)
- jam3b (junctional adhesion molecule 3b)
- krt8 (keratin 8)
- lama1 (laminin subunit alpha 1)
- lamb1a (laminin subunit beta 1a)
- mdka (midkine a)
- meis1b (Meis homeobox 1 b)
- meis3 (myeloid ecotropic viral integration site 3)
- meox1 (mesenchyme homeobox 1)
- mmp15b (matrix metallopeptidase 15b)
- myf5 (myogenic factor 5)
- myh10 (myosin, heavy chain 10, non-muscle)
- naca (nascent polypeptide associated complex subunit alpha)
- net1 (neuroepithelial cell transforming 1)
- nog1 (noggin 1)
- notch3 (notch receptor 3)
- pard6gb (par-6 family cell polarity regulator gamma b)
- pcdh18b (protocadherin 18b)
- plod1a (procollagen-lysine, 2-oxoglutarate 5-dioxygenase 1a)
- prpf8 (pre-mRNA processing factor 8)
- rab11a (RAB11a, member RAS oncogene family)
- rock2a (rho-associated, coiled-coil containing protein kinase 2a)
- sec31a (SEC31 homolog A, COPII coat complex component)
- selenon (selenoprotein N)
- serpinh1b (serpin peptidase inhibitor, clade H (heat shock protein 47), member 1b)
- smo (smoothened, frizzled class receptor)
- sox9a (SRY-box transcription factor 9a)
- sulf1 (sulfatase 1)
- tfap2a (transcription factor AP-2 alpha)
- tp53bp2a (tumor protein p53 binding protein, 2a)
- vangl2 (VANGL planar cell polarity protein 2)
- vclb (vinculin b)
- wls (Wnt ligand secretion mediator)
- wnt5b (wingless-type MMTV integration site family, member 5b)
- yap1 (Yes1 associated transcriptional regulator)
- ybx1 (Y box binding protein 1)
- zbtb16a (zinc finger and BTB domain containing 16a)
- zeb1b (zinc finger E-box binding homeobox 1b)
